Gata5 (GATA binding protein 5)
Mus musculus, RegNetwork

Targets (11):
Gata1, Gata2, Gata3, Gata6, Med16, Rorb, Sis, Smad4, Zfp292, Zfpm1, Zfpm2
